Organism: Homo sapiens
Source: Enrichr library Orphanet Augmented 2021
Set type: genes associated with a disease
Resource: http://www.orphadata.org/

Genes (112):
- AAMP (angio associated migratory cell protein)
- ALDH18A1 (aldehyde dehydrogenase 18 family member A1)
- APEH (acylaminoacyl-peptide hydrolase)
- ATP5F1B (ATP synthase F1 subunit beta)
- BCS1L (BCS1 ubiquinol-cytochrome c reductase complex chaperone)
- CCDC51 (coiled-coil domain containing 51)
- CDC23 (cell division cycle 23)
- CIAO1 (cytosolic iron-sulfur assembly component 1)
- COG4 (component of oligomeric golgi complex 4)
- COQ9 (coenzyme Q9)
- CYC1 (cytochrome c1)
- DLAT (dihydrolipoamide S-acetyltransferase)
- DOLK (dolichol kinase)
- ECHS1 (enoyl-CoA hydratase, short chain 1)
- EIF3I (eukaryotic translation initiation factor 3 subunit I)
- EIF4H (eukaryotic translation initiation factor 4H)
- ELAC2 (elaC ribonuclease Z 2)
- ENDOG (endonuclease G)
- ERAL1 (Era like 12S mitochondrial rRNA chaperone 1)
- ERI3 (ERI1 exoribonuclease family member 3)
- FH (fumarate hydratase)
- GFM2 (GTP dependent ribosome recycling factor mitochondrial GFM2)
- GHITM (growth hormone inducible transmembrane protein)
- GLO1 (glyoxalase I)
- GOT1 (glutamic-oxaloacetic transaminase 1)
- GTF2H4 (general transcription factor IIH subunit 4)
- HARS2 (histidyl-tRNA synthetase 2, mitochondrial)
- HAX1 (HCLS1 associated protein X-1)
- HIBADH (3-hydroxyisobutyrate dehydrogenase)
- HSD17B10 (hydroxysteroid 17-beta dehydrogenase 10)
- IARS2 (isoleucyl-tRNA synthetase 2, mitochondrial)
- IMMT (inner membrane mitochondrial protein)
- INTS14 (integrator complex subunit 14)
- INTS5 (integrator complex subunit 5)
- JMJD4 (jumonji domain containing 4)
- KBTBD4 (kelch repeat and BTB domain containing 4)
- KLHDC3 (kelch domain containing 3)
- LARS2 (leucyl-tRNA synthetase 2, mitochondrial)
- LMAN2L (lectin, mannose binding 2 like)
- LTAP1 (lipid transport auxiliary protein 1)
- MAIP1 (matrix AAA peptidase interacting protein 1)
- MCAT (malonyl-CoA-acyl carrier protein transacylase)
- MDH1 (malate dehydrogenase 1)
- METTL13 (methyltransferase 13, eEF1A N-terminus and K55)
- MIPEP (mitochondrial intermediate peptidase)
- MKS1 (MKS transition zone complex subunit 1)
- MRPL19 (mitochondrial ribosomal protein L19)
- MRPL24 (mitochondrial ribosomal protein L24)
- MRPL45 (mitochondrial ribosomal protein L45)
- MRPS18B (mitochondrial ribosomal protein S18B)
- MRPS26 (mitochondrial ribosomal protein S26)
- MRPS27 (mitochondrial ribosomal protein S27)
- MRPS35 (mitochondrial ribosomal protein S35)
- MTCH2 (mitochondrial carrier 2)
- MUL1 (mitochondrial E3 ubiquitin protein ligase 1)
- NAXD (NAD(P)HX dehydratase)
- NAXE (NAD(P)HX epimerase)
- NDUFS2 (NADH:ubiquinone oxidoreductase core subunit S2)
- NDUFV1 (NADH:ubiquinone oxidoreductase core subunit V1)
- NIF3L1 (NGG1 interacting factor 3 like 1)
- OXSM (3-oxoacyl-ACP synthase, mitochondrial)
- PARS2 (prolyl-tRNA synthetase 2, mitochondrial)
- PEX1 (peroxisomal biogenesis factor 1)
- PEX10 (peroxisomal biogenesis factor 10)
- PEX11B (peroxisomal biogenesis factor 11 beta)
- PEX12 (peroxisomal biogenesis factor 12)
- PEX13 (peroxisomal biogenesis factor 13)
- PEX14 (peroxisomal biogenesis factor 14)
- PEX16 (peroxisomal biogenesis factor 16)
- PEX19 (peroxisomal biogenesis factor 19)
- PEX2 (peroxisomal biogenesis factor 2)
- PEX26 (peroxisomal biogenesis factor 26)
- PEX3 (peroxisomal biogenesis factor 3)
- PEX5 (peroxisomal biogenesis factor 5)
- PEX6 (peroxisomal biogenesis factor 6)
- PFDN6 (prefoldin subunit 6)
- PIGU (phosphatidylinositol glycan anchor biosynthesis class U)
- PIGV (phosphatidylinositol glycan anchor biosynthesis class V)
- PLRG1 (pleiotropic regulator 1)
- POLDIP2 (DNA polymerase delta interacting protein 2)
- POLR2C (RNA polymerase II subunit C)
- PPIL1 (peptidylprolyl isomerase like 1)
- PPP1R8 (protein phosphatase 1 regulatory subunit 8)
- PRADC1 (protease associated domain containing 1)
- PRDX3 (peroxiredoxin 3)
- PREB (prolactin regulatory element binding)
- PRMT5 (protein arginine methyltransferase 5)
- PSMB4 (proteasome 20S subunit beta 4)
- PSMD3 (proteasome 26S subunit, non-ATPase 3)
- QARS
- RCC1L (RCC1 like)
- RDH14 (retinol dehydrogenase 14)
- RITA1 (RBPJ interacting and tubulin associated 1)
- RTCB (RNA 2',3'-cyclic phosphate and 5'-OH ligase)
- SAMM50 (SAMM50 sorting and assembly machinery component)
- SEC24C (SEC24 homolog C, COPII component)
- SFXN4 (sideroflexin 4)
- SLC35B2 (solute carrier family 35 member B2)
- SMYD5 (SMYD family member 5)
- SNAP47 (synaptosome associated protein 47)
- TACO1 (translational activator of cytochrome c oxidase I)
- TCTN3 (tectonic family member 3)
- TMEM177 (transmembrane protein 177)
- TMX2 (thioredoxin related transmembrane protein 2)
- TOMM70 (translocase of outer mitochondrial membrane 70)
- TRMT61B (tRNA methyltransferase 61B)
- TSFM (Ts translation elongation factor, mitochondrial)
- TUFM (Tu translation elongation factor, mitochondrial)
- UQCRC1 (ubiquinol-cytochrome c reductase core protein 1)
- UQCRC2 (ubiquinol-cytochrome c reductase core protein 2)
- USP5 (ubiquitin specific peptidase 5)
- YIF1A (Yip1 interacting factor homolog A, membrane trafficking protein)

Gene set: Infantile Refsum disease ORPHA:772
